primary ovarian insufficiency 3
Homo sapiens, Alliance of Genome Resources disease annotations

A primary ovarian insufficiency characterized by the cessation of ovarian function before the age of 40 years, with amenorrhea, hypoestrogenism, and elevated serum gonadotropin concentrations that has material basis in heterozygous mutation in the FOXL2 gene on chromosome 3q22.

Identifier: DOID:0080860
Synonyms: POF3; premature ovarian failure 3
Parent terms: is a autosomal dominant disease; is a primary ovarian insufficiency
Evidence codes: IAGP association of genotype and phenotype

Associated genes (1):
- FOXL2 (forkhead box L2): implicated, IAGP
